# lipid oxidation

Organism: Dictyostelium discoideum
Source: Gene Ontology annotations
Aspect: biological process
Evidence codes: IBA biological aspect of ancestor; IEA electronic annotation

The removal of one or more electrons from a lipid, with or without the concomitant removal of a proton or protons, by reaction with an electron-accepting substance, by addition of oxygen or by removal of hydrogen.

Genes annotated directly (2):
- DDB_G0275577 (hypothetical protein): involved in, IBA
- lipA (hypothetical protein): involved in, IEA; IBA

Further genes annotated to more specific terms (30):
abcD1, abcD2, abcD3, acoA, auh, DDB_G0270990, DDB_G0271340, DDB_G0271866, DDB_G0274339, DDB_G0274585, DDB_G0276065, DDB_G0276245, DDB_G0277477, DDB_G0282341, DDB_G0282495, DDB_G0286669, DDB_G0288735, DDB_G0289147, DDB_G0289993, DDB_G0290557, DDB_G0292402, DDB_G0293354, DDB_G0293542, ech1, echs1,
etfa, etfb, gcdh, mfeA, mfeB

Identifier: GO:0034440
Parent terms: is a lipid modification
Child terms with annotated genes: fatty acid oxidation (30)
